ZNF181 (Homo sapiens): relations recorded in curated interaction databases

ZNF181 interacts with APP (IntAct) [PMID 31413325, 35914814]; CBS (IntAct) [PMID 35914814]; CUL3 (BioGRID) [PMID 35563538]; DDX46 (IntAct/BioGRID) [PMID 30021884]; EPHA1 (IntAct) [PMID 31413325]; NPM1 (IntAct/BioGRID) [PMID 30021884]; OPTN (IntAct/BioGRID) [PMID 23414517]; PDIA3 (IntAct/BioGRID) [PMID 30021884]; RARA (BioGRID) [PMID 30021884].